Organism: Homo sapiens
Source: Enrichr library Jensen COMPARTMENTS
Set type: proteins located in a subcellular compartment
Resource: http://compartments.jensenlab.org/

Genes (13):
- ACTL6A (actin like 6A)
- ACTR5 (actin related protein 5)
- ACTR8 (actin related protein 8)
- INO80B (INO80 complex subunit B)
- INO80C (INO80 complex subunit C)
- INO80E (INO80 complex subunit E)
- MCRS1 (microspherule protein 1)
- NFRKB (nuclear factor related to kappaB binding protein)
- RUVBL1 (RuvB like AAA ATPase 1)
- RUVBL2 (RuvB like AAA ATPase 2)
- TFPT (TCF3 fusion partner)
- UCHL5 (ubiquitin C-terminal hydrolase L5)
- YY1 (YY1 transcription factor)

Set: DNA helicase complex
